WNT5A (Homo sapiens): relations recorded in curated interaction databases

WNT5A interacts with AFM (IntAct) [PMID 26902720]; ANTXR1 (IntAct/BioGRID) [PMID 26186194, 28514442, 33961781]; ASAH1 (BioGRID) [PMID 33961781]; C1QA (BioGRID) [PMID 33961781]; CCL3L1 (BioGRID) [PMID 33961781]; CCL3L3 (BioGRID) [PMID 33961781]; CD1A (BioGRID) [PMID 33961781]; CHRNB2 (BioGRID) [PMID 33961781]; CLEC12B (BioGRID) [PMID 33961781]; CNNM4 (BioGRID) [PMID 33961781]; COL6A1 (BioGRID) [PMID 33961781]; DEFA1 (IntAct/BioGRID) [PMID 28514442, 33961781]; DEFA1B (IntAct/BioGRID) [PMID 28514442, 33961781]; EPHA7 (IntAct/BioGRID) [PMID 28514442, 33961781]; FMR1 (IntAct/BioGRID) [PMID 26949739]; FSTL1 (IntAct/BioGRID) [PMID 28514442]; FZD1 (BioGRID/HPRD) [PMID 10557084]; FZD2 (BioGRID) [PMID 19910923]; FZD5 (IntAct/BioGRID/HPRD) [PMID 9054360, 25241761]; GAS6 (BioGRID) [PMID 33961781]; GGT7 (BioGRID) [PMID 33961781]; HPN (BioGRID) [PMID 33961781]; HSPA5 (BioGRID) [PMID 33961781]; HSPD1 (BioGRID) [PMID 33961781]; IGFL3 (BioGRID) [PMID 33961781].
WNT5A interacts with KLRG2 (BioGRID) [PMID 33961781]; LCN6 (BioGRID) [PMID 33961781]; LDLRAD1 (BioGRID) [PMID 33961781]; LGALS3BP (BioGRID) [PMID 28756229]; LLCFC1 (BioGRID) [PMID 33961781]; LMF1 (BioGRID) [PMID 33961781]; LRP6 (BioGRID) [PMID 19056682, 19910923]; LY6H (BioGRID) [PMID 33961781]; LY86 (BioGRID) [PMID 33961781]; LYPD1 (IntAct/BioGRID) [PMID 28514442, 33961781]; MKRN2 (BioGRID) [PMID 32460013]; MSMB (BioGRID) [PMID 33961781]; MYCBP2 (BioGRID) [PMID 33961781]; NOTCH2 (BioGRID) [PMID 33961781]; NPTX1 (IntAct/BioGRID) [PMID 28514442]; PDGFRA (BioGRID) [PMID 33961781]; PITX2 (BioGRID) [PMID 23250740]; PLA2G10 (IntAct/BioGRID) [PMID 28514442, 33961781]; POTEF (IntAct/BioGRID) [PMID 28514442, 33961781]; PPT1 (BioGRID) [PMID 33961781]; PROC (IntAct/BioGRID) [PMID 28514442, 33961781]; PROS1 (BioGRID) [PMID 33961781]; PSCA (BioGRID) [PMID 33961781]; PTPRK (IntAct/BioGRID) [PMID 26186194, 28514442, 33961781]; ROR1 (IntAct/DIP) [PMID 18287027].
WNT5A interacts with ROR2 (HPRD) [PMID 12839624, 15388793, 18287027, 18762249]; SCGB2A2 (BioGRID) [PMID 33961781]; SDF2L1 (IntAct/BioGRID) [PMID 28514442]; SLC30A7 (BioGRID) [PMID 33961781]; SLC31A1 (BioGRID) [PMID 33961781]; SNX8 (BioGRID) [PMID 33961781]; ST14 (BioGRID) [PMID 33961781]; TCTN2 (IntAct/BioGRID) [PMID 28514442, 33961781]; TGOLN2 (BioGRID) [PMID 35696571]; TMEM45A (BioGRID) [PMID 33961781]; TRAPPC2L (BioGRID) [PMID 33961781]; WIF1 (IntAct) [PMID 19755491, 26342861]; WLS (IntAct/BioGRID) [PMID 22784633, 28514442, 33961781]; WNT16 (IntAct/BioGRID) [PMID 28514442, 33961781]; WNT4 (IntAct/BioGRID) [PMID 26186194, 28514442, 33961781]; WNT5B (IntAct/BioGRID) [PMID 28514442, 33961781]; WNT7A (IntAct/BioGRID) [PMID 28514442, 33961781].